hsa-miR-3672
Homo sapiens, Harmonizome dataset TargetScan Predicted Conserved microRNA Targets

Link: http://www.targetscan.org/cgi-bin/targetscan/vert_70/targetscan.cgi?mirg=hsa-miR-3672
Set type: microRNA
Association: target gene-microRNA associations predicted using conserved miRNA seed sequences
Measurement: association by computational motif search

Genes (141):
- CCT6B (chaperonin containing TCP1 subunit 6B)
- NTN5 (netrin 5)
- SRL (sarcalumenin)
- RIMBP3C (RIMS binding protein 3C)
- RNF14 (ring finger protein 14)
- RIMBP3B (RIMS binding protein 3B)
- UNC45B (unc-45 myosin chaperone B)
- CD180 (CD180 molecule)
- RIMBP3 (RIMS binding protein 3)
- ST8SIA1 (ST8 alpha-N-acetyl-neuraminide alpha-2,8-sialyltransferase 1)
- FZD5 (frizzled class receptor 5)
- LPL (lipoprotein lipase)
- ZFHX4 (zinc finger homeobox 4)
- RFLNB (refilin B)
- PTEN (phosphatase and tensin homolog)
- CBLIF (cobalamin binding intrinsic factor)
- ANKRD34C (ankyrin repeat domain 34C)
- CHL1 (cell adhesion molecule L1 like)
- DEFB121 (defensin beta 121)
- ACVR2A (activin A receptor type 2A)
- MAPK3 (mitogen-activated protein kinase 3)
- SOCS7 (suppressor of cytokine signaling 7)
- ERC2 (ELKS/RAB6-interacting/CAST family member 2)
- ZNF335 (zinc finger protein 335)
- MCC (MCC regulator of Wnt signaling pathway)
- MYO10 (myosin X)
- PRRC2C (proline rich coiled-coil 2C)
- ABCC1 (ATP binding cassette subfamily C member 1 (ABCC1 blood group))
- LOC100507462
- GRSF1 (G-rich RNA sequence binding factor 1)
- MAP3K13 (mitogen-activated protein kinase kinase kinase 13)
- HEATR6 (HEAT repeat containing 6)
- DCC (DCC netrin 1 receptor)
- NXPH3 (neurexophilin 3)
- FCRLA (Fc receptor like A)
- B4GALT6 (beta-1,4-galactosyltransferase 6)
- HIPK2 (homeodomain interacting protein kinase 2)
- KLF14 (KLF transcription factor 14)
- CEP57 (centrosomal protein 57)
- CDC14B (cell division cycle 14B)
- EIF4E (eukaryotic translation initiation factor 4E)
- FAM8A1 (family with sequence similarity 8 member A1)
- INA (internexin neuronal intermediate filament protein alpha)
- GDPD5 (glycerophosphodiester phosphodiesterase domain containing 5)
- HECTD3 (HECT domain E3 ubiquitin protein ligase 3)
- ETNK1 (ethanolamine kinase 1)
- SNIP1 (Smad nuclear interacting protein 1)
- RIMBP2 (RIMS binding protein 2)
- MRTFB (myocardin related transcription factor B)
- PATJ (PATJ crumbs cell polarity complex component)
- MARCHF7 (membrane associated ring-CH-type finger 7)
- CRKL (CRK like proto-oncogene, adaptor protein)
- TYW1 (tRNA-yW synthesizing protein 1 homolog)
- ARL4C (ARF like GTPase 4C)
- SPOCK1 (SPARC (osteonectin), cwcv and kazal like domains proteoglycan 1)
- H2AZ2 (H2A.Z variant histone 2)
- CCDC152 (coiled-coil domain containing 152)
- STRN4 (striatin 4)
- ARL3 (ARF like GTPase 3)
- BMPR2 (bone morphogenetic protein receptor type 2)
- ARHGAP35 (Rho GTPase activating protein 35)
- PKN2 (protein kinase N2)
- CCDC85C (coiled-coil domain containing 85C)
- SMARCA5 (SNF2 related chromatin remodeling ATPase 5)
- PRR13 (proline rich 13)
- GPRC5A (G protein-coupled receptor class C group 5 member A)
- PEG3 (paternally expressed 3)
- TENM3 (teneurin transmembrane protein 3)
- SMCHD1 (structural maintenance of chromosomes flexible hinge domain containing 1)
- BPNT2 (3'(2'), 5'-bisphosphate nucleotidase 2)
- KRT79 (keratin 79)
- NR1D1 (nuclear receptor subfamily 1 group D member 1)
- TP63 (tumor protein p63)
- SRSF1 (serine and arginine rich splicing factor 1)
- DPP4 (dipeptidyl peptidase 4)
- SIAH3 (siah E3 ubiquitin protein ligase family member 3)
- TET3 (tet methylcytosine dioxygenase 3)
- FRMPD4 (FERM and PDZ domain containing 4)
- OLA1 (Obg like ATPase 1)
- MAP1A (microtubule associated protein 1A)
- CNOT6L (CCR4-NOT transcription complex subunit 6 like)
- UNC5D (unc-5 netrin receptor D)
- VGLL4 (vestigial like family member 4)
- CASK (calcium/calmodulin dependent serine protein kinase)
- ATP7A (ATPase copper transporting alpha)
- RAB35 (RAB35, member RAS oncogene family)
- PSD3 (pleckstrin and Sec7 domain containing 3)
- TRIM66 (tripartite motif containing 66)
- VEZF1 (vascular endothelial zinc finger 1)
- KPNA1 (karyopherin subunit alpha 1)
- NAA50 (N-alpha-acetyltransferase 50, NatE catalytic subunit)
- NECTIN2 (nectin cell adhesion molecule 2)
- BMP7 (bone morphogenetic protein 7)
- AGPAT4 (1-acylglycerol-3-phosphate O-acyltransferase 4)
- STK35 (serine/threonine kinase 35)
- CALCR (calcitonin receptor)
- TOB2 (transducer of ERBB2, 2)
- RNF8 (ring finger protein 8)
- ABCB9 (ATP binding cassette subfamily B member 9)
- ANK3 (ankyrin 3)
- APC (APC regulator of Wnt signaling pathway)
- SLC11A2 (solute carrier family 11 member 2)
- CHAMP1 (chromosome alignment maintaining phosphoprotein 1)
- FRS2 (fibroblast growth factor receptor substrate 2)
- RBMS3 (RNA binding motif single stranded interacting protein 3)
- GFPT1 (glutamine--fructose-6-phosphate transaminase 1)
- ZNHIT6 (zinc finger HIT-type containing 6)
- JPH2 (junctophilin 2)
- ATAD2B (ATPase family AAA domain containing 2B)
- BTG1 (BTG anti-proliferation factor 1)
- PAM (peptidylglycine alpha-amidating monooxygenase)
- B3GLCT (beta 3-glucosyltransferase)
- AMOT (angiomotin)
- STAMBP (STAM binding protein)
- OPCML (opioid binding protein/cell adhesion molecule like)
- P3H4 (prolyl 3-hydroxylase family member 4 (inactive))
- CTNND1 (catenin delta 1)
- MCTS1 (MCTS1 re-initiation and release factor)
- KHNYN (KH and NYN domain containing)
- KPNA6 (karyopherin subunit alpha 6)
- JMY (junction mediating and regulatory protein, p53 cofactor)
- TBL1X (transducin beta like 1 X-linked)
- MAVS (mitochondrial antiviral signaling protein)
- BRPF1 (bromodomain and PHD finger containing 1)
- GPR85 (G protein-coupled receptor 85)
- SAMD12 (sterile alpha motif domain containing 12)
- LPCAT2 (lysophosphatidylcholine acyltransferase 2)
- SV2B (synaptic vesicle glycoprotein 2B)
- SBSPON (somatomedin B and thrombospondin type 1 domain containing)
- HNRNPA3 (heterogeneous nuclear ribonucleoprotein A3)
- SIRT7 (sirtuin 7)
- SPTY2D1 (SPT2 chromatin protein domain containing 1)
- FOXP2 (forkhead box P2)
- BSN (bassoon presynaptic cytomatrix protein)
- DYRK2 (dual specificity tyrosine phosphorylation regulated kinase 2)
- HYCC2 (hyccin PI4KA lipid kinase complex subunit 2)
- ADCY1 (adenylate cyclase 1)
- PLCXD3 (phosphatidylinositol specific phospholipase C X domain containing 3)
- AHCYL2 (adenosylhomocysteinase like 2)
- SMIM12 (small integral membrane protein 12)
- MDGA1 (MAM domain containing glycosylphosphatidylinositol anchor 1)
